Organism: Homo sapiens
Source: miEAA, miRTarBase mature

microRNAs (77):
- hsa-let-7a-2-3p
- hsa-let-7c-3p
- hsa-let-7g-3p
- hsa-miR-1-3p
- hsa-miR-1262
- hsa-miR-1277-5p
- hsa-miR-129-5p
- hsa-miR-1293
- hsa-miR-1343-3p
- hsa-miR-193b-3p
- hsa-miR-193b-5p
- hsa-miR-206
- hsa-miR-208a-5p
- hsa-miR-208b-5p
- hsa-miR-26a-1-3p
- hsa-miR-26a-2-3p
- hsa-miR-3149
- hsa-miR-3163
- hsa-miR-3170
- hsa-miR-320a-3p
- hsa-miR-3613-5p
- hsa-miR-363-5p
- hsa-miR-4476
- hsa-miR-4483
- hsa-miR-4701-3p
- hsa-miR-493-5p
- hsa-miR-5087
- hsa-miR-513a-5p
- hsa-miR-513b-3p
- hsa-miR-548a-5p
- hsa-miR-548ab
- hsa-miR-548ad-5p
- hsa-miR-548ae-5p
- hsa-miR-548ak
- hsa-miR-548am-5p
- hsa-miR-548ap-5p
- hsa-miR-548aq-5p
- hsa-miR-548ar-5p
- hsa-miR-548as-5p
- hsa-miR-548au-5p
- hsa-miR-548ay-5p
- hsa-miR-548b-5p
- hsa-miR-548bb-5p
- hsa-miR-548c-3p
- hsa-miR-548c-5p
- hsa-miR-548d-5p
- hsa-miR-548h-5p
- hsa-miR-548i
- hsa-miR-548j-5p
- hsa-miR-548o-5p
- hsa-miR-548w
- hsa-miR-548y
- hsa-miR-559
- hsa-miR-5690
- hsa-miR-613
- hsa-miR-6736-5p
- hsa-miR-6741-5p
- hsa-miR-6742-3p
- hsa-miR-6745
- hsa-miR-6756-5p
- hsa-miR-6766-5p
- hsa-miR-6769a-5p
- hsa-miR-6769b-5p
- hsa-miR-6782-3p
- hsa-miR-6783-3p
- hsa-miR-6822-3p
- hsa-miR-6844
- hsa-miR-6852-5p
- hsa-miR-6855-5p
- hsa-miR-6876-5p
- hsa-miR-7155-5p
- hsa-miR-760
- hsa-miR-8057
- hsa-miR-873-5p
- hsa-miR-877-3p
- hsa-miR-9-5p
- hsa-miR-939-3p

microRNA set: ANP32B
